# PMC7456893 F1

Organism: Homo sapiens
Source: Enrichr library PFOCR Pathways 2023
Set type: genes read from a pathway figure of a published paper
Resource: https://pfocr.wikipathways.org/

Genes (19):
- WNT6 (Wnt family member 6)
- WNT10A (Wnt family member 10A)
- WNT3 (Wnt family member 3)
- CD44 (CD44 molecule (IN blood group))
- GSK3B (glycogen synthase kinase 3 beta)
- WNT2 (Wnt family member 2)
- APC (APC regulator of Wnt signaling pathway)
- WNT7A (Wnt family member 7A)
- WNT9A (Wnt family member 9A)
- WNT5B (Wnt family member 5B)
- WNT4 (Wnt family member 4)
- BCL9 (BCL9 transcription coactivator)
- WNT3A (Wnt family member 3A)
- WNT10B (Wnt family member 10B)
- JUN (Jun proto-oncogene, AP-1 transcription factor subunit)
- WNT11 (Wnt family member 11)
- WNT2B (Wnt family member 2B)
- WNT5A (Wnt family member 5A)
- ATF2 (activating transcription factor 2)

Study: PMC7456893
